Relations of Homo sapiens MORN5 in MSigDB transcription factor motif sets, through Pathway Commons

MORN5 has its expression controlled by NRF1; SP1.